Organism: Saccharomyces cerevisiae
Source: TFLink, small- and large-scale evidence

Targets (91):
HIS3, NAR1, TPO2, ICT1, RHO2, LDS2, DMA2, NET1, GTR1, BUB3, LSM1, ROT1, GCV3, BTN2, PRE5, GGC1, LDH1, TDH1, SWI1, DCG1, GCV2, EHT1, TIM21, OPY1, MID2,
MSC6, YPT10, ATG41, YOX1, PDX3, WTM2, NDE1, TSC10, SCP1, TKL1, VBA3, CLN1, RRP12, ARG4, ADD66, IZH4, IKI3, NDT80, TRP3, VHR2, TOS4, PCL1, PCL2, LDB7, PUP2,
LCL3, YPK2, VHT1, RPN10, RHO5, ERJ5, HIS2, MIG3, CLB1, HEL1, NRG1, STP4, GPX2, CRP1, RHO3, PYC1, DSN1, MSS1, MLS1, COQ2, CDC21, AQR1, GCV1, WHI2, GYP6,
ARP2, ECL1, ANP1, BMH2, FES1, SVS1, GOS1, SUT1, ZIM17, ADH2, ECM32, SMB1, STO1, ECM3, YRO2, ARC35

Transcription factor: TOD6 (Tod6p)
